Organism: Gallus gallus
Source: Gene Ontology annotations
Aspect: molecular function
Evidence codes: IBA biological aspect of ancestor

Genes annotated directly (2):
- LGALS1A (galectin 1A): enables, IBA
- LGALS1B (galectin 1B): enables, IBA

GO term: lactose binding
Binding to lactose, a disaccharide of glucose and galactose, the carbohydrate of milk.
Identifier: GO:0030395
Parent terms: is a disaccharide binding
